# Gabaergic and starburst amacrine cells, Retina

Organism: Mus musculus
Source: singleCellBase
Tissue: Retina

Markers, PMID 32457148 (1):
- Gad1 (glutamate decarboxylase 1)

Papers: Forward genetic analysis using OCT screening identifies Sfxn3 mutations leading to progressive outer retinal degeneration in mice
